# abnormal ileum crypts of Lieberkuhn morphology

Organism: Mus musculus
Source: Mouse Genome Informatics, Mammalian Phenotype annotations of single-gene genotypes

any structural anomaly of the intestinal crypts located in the mucosa of the ileum, the portion of the small intestine that extends from the jejunum to the colon

Genes whose perturbation gives this phenotype (2):
- Gpx1 (glutathione peroxidase 1): Gpx1<tm1Ysh>/Gpx1<tm1Ysh> PMID:10915653
- Slc9a8 (solute carrier family 9 (sodium/hydrogen exchanger), member 8): Slc9a8<Gt(YHB273)Byg>/Slc9a8<Gt(YHB273)Byg> PMID:22575219

Identifier: MP:0013481
Synonyms: abnormal ileal crypt morphology; abnormal ileum crypt morphology
Parent terms: is a abnormal ileum morphology; is a abnormal small intestine crypts of Lieberkuhn morphology
